MPC2
Homo sapiens, Harmonizome dataset Pathway Commons Protein-Protein Interactions

mitochondrial pyruvate carrier 2.  (NCBI Entrez Gene Database, 25874)

Link: http://www.ncbi.nlm.nih.gov/gene/25874
Set type: interacting protein
Association: protein-protein associations from low-throughput or high-throughput protein-protein interaction data
Measurement: association by data aggregation

Genes (11):
- DLAT (dihydrolipoamide S-acetyltransferase)
- DLD (dihydrolipoamide dehydrogenase)
- LRRK2 (leucine rich repeat kinase 2)
- NRF1 (nuclear respiratory factor 1)
- PDHA1 (pyruvate dehydrogenase E1 subunit alpha 1)
- PDHB (pyruvate dehydrogenase E1 subunit beta)
- PDHX (pyruvate dehydrogenase complex component X)
- RAB5IF (RAB5 interacting factor)
- RPLP1 (ribosomal protein lateral stalk subunit P1)
- TAF1 (TATA-box binding protein associated factor 1)
- UBC (ubiquitin C)
